regulation of mesoderm development (GO:2000380)
Mus musculus, miEAA, GO Annotations indirect mature

microRNAs (9):
mmu-miR-3087-3p, mmu-miR-199a-5p, mmu-miR-1199-5p, mmu-miR-3085-3p, mmu-miR-5124a, mmu-miR-3064-5p, mmu-miR-342-3p, mmu-miR-129-2-3p, mmu-miR-129-1-3p
